Organism: Schizosaccharomyces pombe
Source: Gene Ontology annotations
Aspect: molecular function
Evidence codes: IDA direct assay

Genes annotated directly (1):
- prp11 (ATP-dependent RNA helicase Prp11): enables, IDA PMID:14713954; IDA PMID:22064476

GO term: U2 snRNP binding
Binding to a U2 small nuclear ribonucleoprotein particle.
Identifier: GO:1990447
Parent terms: is a snRNP binding
